Gene list: regulation of transcription involved in cell fate commitment
Species: Homo sapiens
Database: Harmonizome dataset GO Biological Process Annotations
Description: Any process that modulates the frequency, rate or extent of transcription from an RNA polymerase II promoter that contributes to the commitment of a cell to a specific fate. (Gene Ontology, GO_0060850)
Link: http://amigo.geneontology.org/amigo/term/GO:0060850
Set type: biological process
Association: gene-biological process associations from curated gene annotations
Measurement: association by literature curation

Genes (19):
- PROX1 (prospero homeobox 1)
- SMARCC2 (SWI/SNF related BAF chromatin remodeling complex subunit C2)
- NKX6-1 (NK6 homeobox 1)
- CEBPB (CCAAT enhancer binding protein beta)
- NKX6-2 (NK6 homeobox 2)
- LBX1 (ladybird homeobox 1)
- NR2F2 (nuclear receptor subfamily 2 group F member 2)
- DLX1 (distal-less homeobox 1)
- DLX2 (distal-less homeobox 2)
- ETV2 (ETS variant transcription factor 2)
- PPARG (peroxisome proliferator activated receptor gamma)
- RORC (RAR related orphan receptor C)
- PAX6 (paired box 6)
- RORA (RAR related orphan receptor A)
- BMP2 (bone morphogenetic protein 2)
- BMP4 (bone morphogenetic protein 4)
- EVX1 (even-skipped homeobox 1)
- CHD5 (chromodomain helicase DNA binding protein 5)
- SOX17 (SRY-box transcription factor 17)
